Organism: Homo sapiens
Source: Enrichr library PFOCR Pathways 2023
Set type: genes read from a pathway figure of a published paper
Resource: https://pfocr.wikipathways.org/

Genes (38):
- DBF4 (DBF4-CDC7 kinase regulatory subunit)
- MCM6 (minichromosome maintenance complex component 6)
- MCM4 (minichromosome maintenance complex component 4)
- MCM3 (minichromosome maintenance complex component 3)
- CDC25B (cell division cycle 25B)
- ORC2 (origin recognition complex subunit 2)
- SMAD3 (SMAD family member 3)
- CDC25A (cell division cycle 25A)
- CDC25C (cell division cycle 25C)
- CDC7 (cell division cycle 7)
- MCM7 (minichromosome maintenance complex component 7)
- CDK2 (cyclin dependent kinase 2)
- ATM (ATM serine/threonine kinase)
- E2F1 (E2F transcription factor 1)
- SMAD2 (SMAD family member 2)
- E2F2 (E2F transcription factor 2)
- CDK7 (cyclin dependent kinase 7)
- E2F4 (E2F transcription factor 4)
- MCM2 (minichromosome maintenance complex component 2)
- SKP2 (S-phase kinase associated protein 2)
- SMC3 (structural maintenance of chromosomes 3)
- MDM2 (MDM2 proto-oncogene)
- STAG1 (STAG1 cohesin complex component)
- E2F3 (E2F transcription factor 3)
- CDH1 (cadherin 1)
- ORC6 (origin recognition complex subunit 6)
- ORC4 (origin recognition complex subunit 4)
- RAD21 (RAD21 cohesin complex component)
- BUB3 (BUB3 mitotic checkpoint protein)
- ATR (ATR checkpoint kinase)
- SCT (secretin)
- CDC20 (cell division cycle 20)
- ORC5 (origin recognition complex subunit 5)
- ORC3 (origin recognition complex subunit 3)
- STAG2 (STAG2 cohesin complex component)
- MCM5 (minichromosome maintenance complex component 5)
- APC (APC regulator of Wnt signaling pathway)
- SMAD4 (SMAD family member 4)

Gene set: PMC3777336 F4
Study: PMC3777336
